PRDX3 (Homo sapiens): relations recorded in curated interaction databases

PRDX3 interacts with AAR2 (BioGRID) [PMID 28515276]; ACTB (BioGRID) [PMID 31536960]; AGPS (BioGRID) [PMID 31536960]; AGR2 (BioGRID) [PMID 30575818]; AIMP2 (BioGRID) [PMID 35546148]; ANP32B (BioGRID) [PMID 24981860]; ANXA11 (BioGRID) [PMID 35271311]; AP1S1 (BioGRID) [PMID 31536960]; AP1S2 (BioGRID) [PMID 31536960]; APOE (BioGRID) [PMID 31536960]; ARHGAP23 (BioGRID) [PMID 32203420]; ARHGAP24 (IntAct/BioGRID) [PMID 32203420]; ARHGAP31 (IntAct/BioGRID) [PMID 32203420]; ARHGAP39 (BioGRID) [PMID 32203420]; ARHGAP9 (BioGRID) [PMID 32203420]; ARHGEF10 (BioGRID) [PMID 32203420]; ARHGEF15 (BioGRID) [PMID 32203420]; ARHGEF6 (BioGRID) [PMID 32203420]; ARIH2 (BioGRID) [PMID 31253590]; ARMCX3 (BioGRID) [PMID 22863883]; ASXL2 (BioGRID) [PMID 36180891]; ATF2 (IntAct) [PMID 22304920]; ATP5F1A (BioGRID) [PMID 31536960]; ATP5F1B (BioGRID) [PMID 31536960]; ATP5MG (BioGRID) [PMID 31536960].
PRDX3 interacts with ATP5PF (BioGRID) [PMID 26344197]; ATP5PO (BioGRID) [PMID 31536960]; ATXN3 (BioGRID) [PMID 30455355]; AUH (BioGRID) [PMID 32877691]; AURKAIP1 (IntAct/BioGRID) [PMID 29568061]; BAG1 (BioGRID) [PMID 34428256]; BAP1 (BioGRID) [PMID 35446349]; BASP1 (BioGRID) [PMID 24981860]; BIRC2 (IntAct/BioGRID) [PMID 26186194, 28514442, 33961781]; BIRC3 (BioGRID) [PMID 30948266]; BMI1 (IntAct) [PMID 34316702]; C1QBP (BioGRID) [PMID 32877691]; CALM1 (BioGRID) [PMID 24981860]; CALM2 (BioGRID) [PMID 24981860]; CALM3 (BioGRID) [PMID 24981860]; CALR (BioGRID) [PMID 24981860]; CANX (BioGRID) [PMID 24981860]; CAP1 (BioGRID) [PMID 35831314]; CARS1 (BioGRID) [PMID 35831314]; CCNB1 (IntAct/BioGRID) [PMID 26496610]; CCNF (BioGRID) [PMID 33729478, 36114006]; CD274 (BioGRID) [PMID 32941674]; CDC42 (IntAct/BioGRID) [PMID 26496610, 31478661]; CDK2 (BioGRID) [PMID 21319273]; CEP135 (IntAct) [PMID 35709258].
PRDX3 interacts with CFTR (IntAct) [PMID 26618866, 29924966, 36012204]; CHMP4C (BioGRID) [PMID 31586073]; CIT (BioGRID) [PMID 31586073]; CLEC16A (BioGRID) [PMID 36538041]; CNR2 (IntAct/BioGRID) [PMID 31616248]; COL6A1 (BioGRID) [PMID 31536960]; COLEC10 (HPRD) [PMID 16236267]; COPE (BioGRID) [PMID 27684187]; COPS5 (IntAct/BioGRID) [PMID 21145461]; COX15 (IntAct/BioGRID) [PMID 29128334]; CPPED1 (BioGRID) [PMID 35831314]; CS (BioGRID) [PMID 32877691]; CUL1 (IntAct/BioGRID) [PMID 21145461]; CUL2 (IntAct/BioGRID) [PMID 21145461]; CUL3 (IntAct/BioGRID) [PMID 21145461, 35563538]; CUL4B (IntAct/BioGRID) [PMID 21145461, 21795677, 28225217]; CUL5 (IntAct/BioGRID) [PMID 21145461]; CUL7 (BioGRID) [PMID 24711643]; CYB5R1 (BioGRID) [PMID 31536960]; CYB5R3 (BioGRID) [PMID 31536960]; CYP51A1 (BioGRID) [PMID 31536960]; DAG1 (BioGRID) [PMID 35831314]; DCUN1D1 (IntAct/BioGRID) [PMID 21145461]; DDRGK1 (BioGRID) [PMID 32807901]; DDX5 (BioGRID) [PMID 35831314].
PRDX3 interacts with DHRS4 (IntAct/BioGRID) [PMID 26186194, 28514442, 33961781]; DLD (IntAct/BioGRID) [PMID 29128334]; DLST (IntAct/BioGRID) [PMID 29128334]; DNAJB11 (BioGRID) [PMID 35831314]; DNM1L (IntAct) [PMID 30914652]; DOCK8 (IntAct/BioGRID) [PMID 32203420]; DOT1L (BioGRID) [PMID 35850772]; DUSP13A (BioGRID) [PMID 27432908]; DUSP13B (BioGRID) [PMID 27432908]; EEF2 (BioGRID) [PMID 31536960]; EFTUD2 (BioGRID) [PMID 28515276]; EGLN3 (BioGRID) [PMID 26972000]; EIF2AK2 (IntAct/BioGRID) [PMID 32707033]; EIF6 (BioGRID) [PMID 24981860]; ELOC (BioGRID) [PMID 35831314]; EMC1 (BioGRID) [PMID 27342126]; EPRS1 (BioGRID) [PMID 35831314]; ESR1 (IntAct) [PMID 25604459]; ESR2 (IntAct) [PMID 21182203]; FANCC (BioGRID) [PMID 24676280]; FANCG (BioGRID) [PMID 17060495]; FBXW7 (BioGRID) [PMID 33658012]; FKBP4 (BioGRID) [PMID 35831314]; FLNB (BioGRID) [PMID 35831314]; FN1 (IntAct/BioGRID) [PMID 19738201].
PRDX3 interacts with GABARAP (IntAct) [PMID 20562859]; GABARAPL1 (IntAct) [PMID 20562859]; GABARAPL2 (IntAct) [PMID 20562859]; GARS1 (BioGRID) [PMID 35831314]; GATD3 (BioGRID) [PMID 32877691]; GFM1 (BioGRID) [PMID 32877691]; GGH (BioGRID) [PMID 24981860]; GNG5 (BioGRID) [PMID 31536960]; GORASP2 (IntAct/BioGRID) [PMID 25416956, 29892012, 31515488]; GSTM3 (BioGRID) [PMID 35831314]; GTF2I (BioGRID) [PMID 35831314]; H2AX (IntAct/BioGRID) [PMID 20000738]; H4C1 (BioGRID) [PMID 27248496]; H4C11 (BioGRID) [PMID 27248496]; H4C12 (BioGRID) [PMID 27248496]; H4C13 (BioGRID) [PMID 27248496]; H4C14 (BioGRID) [PMID 27248496]; H4C15 (BioGRID) [PMID 27248496]; H4C16 (BioGRID) [PMID 27248496]; H4C2 (BioGRID) [PMID 27248496]; H4C3 (BioGRID) [PMID 27248496]; H4C4 (BioGRID) [PMID 27248496]; H4C5 (BioGRID) [PMID 27248496]; H4C6 (BioGRID) [PMID 27248496]; H4C8 (BioGRID) [PMID 27248496].
PRDX3 interacts with H4C9 (BioGRID) [PMID 27248496]; HADHA (BioGRID) [PMID 31536960]; HADHB (BioGRID) [PMID 31536960]; HDAC5 (BioGRID) [PMID 21081666]; HEXIM1 (BioGRID) [PMID 29845934]; HMGB2 (BioGRID) [PMID 24981860]; HMGCLL1 (BioGRID) [PMID 31536960]; HNRNPCL1 (BioGRID) [PMID 33961781]; HNRNPD (BioGRID) [PMID 15231747]; HSD17B10 (IntAct/BioGRID) [PMID 29128334]; HSD17B4 (BioGRID) [PMID 31536960]; HSPA4 (BioGRID) [PMID 31536960]; HSPA5 (BioGRID) [PMID 31536960]; HSPA6 (BioGRID) [PMID 35831314]; HSPA8 (BioGRID) [PMID 35831314]; HSPA9 (BioGRID) [PMID 31536960, 35831314]; HSPD1 (IntAct/BioGRID) [PMID 29568061, 31536960]; HYOU1 (BioGRID) [PMID 35831314]; ICAM1 (BioGRID) [PMID 31536960]; IKBKB (BioGRID) [PMID 12492477]; ILF3 (BioGRID) [PMID 35831314]; IMMP1L (IntAct/BioGRID) [PMID 31617661]; IMMP2L (IntAct/BioGRID) [PMID 31617661]; ITGA4 (BioGRID) [PMID 22623428]; JUN (IntAct) [PMID 25609649].
PRDX3 interacts with KARS1 (BioGRID) [PMID 35831314]; KAT6A (BioGRID) [PMID 36180891]; KATNIP (IntAct) [PMID 26714646]; KDM4A (IntAct/BioGRID) [PMID 24981860]; KLF16 (IntAct/BioGRID) [PMID 35140242]; KLF8 (IntAct/BioGRID) [PMID 35140242]; KRT18 (BioGRID) [PMID 35831314]; LACTB (BioGRID) [PMID 33961781]; LARP7 (BioGRID) [PMID 29845934]; LARS1 (BioGRID) [PMID 35831314]; LGALS9 (BioGRID) [PMID 31995728]; LNPEP (BioGRID) [PMID 22863883]; LRRC59 (BioGRID) [PMID 31536960]; LRRK2 (IntAct/BioGRID) [PMID 21850687, 24459295, 31046837]; MAGEA11 (IntAct/BioGRID/HPRD) [PMID 16189514]; MAP1LC3A (IntAct) [PMID 20562859]; MAP1LC3B (IntAct) [PMID 20562859]; MAP3K13 (IntAct/BioGRID/HPRD) [PMID 12492477, 32707033]; MAP3K7 (IntAct/BioGRID) [PMID 32707033]; MAPK3 (BioGRID) [PMID 19847302]; MAPT (IntAct) [PMID 35063084]; MARK2 (IntAct/BioGRID) [PMID 26496610]; MAT2A (BioGRID) [PMID 35831314]; MCM2 (BioGRID) [PMID 25963833]; MCUR1 (BioGRID) [PMID 32877691].
PRDX3 interacts with MDH2 (BioGRID) [PMID 32877691]; MEN1 (BioGRID) [PMID 35850772]; METTL14 (IntAct/BioGRID) [PMID 29507755]; METTL17 (BioGRID) [PMID 32877691]; MGST1 (BioGRID) [PMID 31536960]; MGST3 (IntAct) [PMID 29568061]; MMGT1 (BioGRID) [PMID 27342126]; MRM1 (BioGRID) [PMID 29568061]; MRPL58 (BioGRID) [PMID 32877691]; MRPS26 (BioGRID) [PMID 32877691]; MTIF2 (BioGRID) [PMID 32877691]; MTRES1 (BioGRID) [PMID 32877691]; MUC7 (IntAct) [PMID 16203048]; MYC (BioGRID) [PMID 35013218, 36424410]; MYCN (BioGRID) [PMID 35013218]; NCL (BioGRID) [PMID 35831314]; NDUFA3 (BioGRID) [PMID 31536960]; NDUFA8 (BioGRID) [PMID 31536960]; NEDD4 (IntAct/BioGRID) [PMID 24981860]; NEK6 (BioGRID) [PMID 20873783]; NHLRC2 (BioGRID) [PMID 31594818]; NLRX1 (IntAct/BioGRID) [PMID 21903422]; NR3C1 (BioGRID) [PMID 27803151]; NUCKS1 (BioGRID) [PMID 35831314]; NUSAP1 (BioGRID) [PMID 22863883].
PRDX3 interacts with NUTF2 (HPRD) [PMID 15750338]; OBSL1 (BioGRID) [PMID 24711643]; OCRL (IntAct) [PMID 25107275]; OGDH (BioGRID) [PMID 31536960]; OPA1 (IntAct/BioGRID) [PMID 26186194, 28514442, 33961781]; PABPC1 (BioGRID) [PMID 35831314]; PABPC4 (BioGRID) [PMID 35831314]; PARD6A (IntAct/BioGRID) [PMID 26496610]; PARK7 (IntAct/BioGRID) [PMID 29128334]; PARP1 (BioGRID) [PMID 35013556]; PCNA (IntAct/BioGRID) [PMID 26496610]; PDHA1 (BioGRID) [PMID 34079125]; PDIA3 (BioGRID) [PMID 35831314]; PDIA4 (BioGRID) [PMID 24981860]; PDK1 (IntAct/BioGRID) [PMID 29568061]; PEBP1 (BioGRID) [PMID 24981860]; PFKL (BioGRID) [PMID 22939629]; PFN1 (BioGRID) [PMID 24981860]; PGAM1 (BioGRID) [PMID 24981860]; PHB1 (BioGRID) [PMID 27025967]; PIH1D1 (BioGRID) [PMID 28515276]; PLEKHA4 (BioGRID) [PMID 31091453]; PLS1 (BioGRID) [PMID 33961781]; PMPCA (BioGRID) [PMID 32877691]; PMPCB (BioGRID) [PMID 32877691].
PRDX3 interacts with POLR3E (BioGRID) [PMID 35271311]; POU5F1 (BioGRID) [PMID 26687479]; PPA1 (BioGRID) [PMID 35831314]; PPIB (BioGRID) [PMID 24981860]; PPP2R2B (IntAct) [PMID 19156129]; PRDX1 (BioGRID) [PMID 26344197, 33961781]; PRDX2 (IntAct/BioGRID) [PMID 26344197, 27173435]; PRDX4 (BioGRID) [PMID 21988832]; PRKAR1A (BioGRID) [PMID 35831314]; PRKCZ (IntAct/BioGRID) [PMID 32707033]; PRKN (BioGRID) [PMID 35256949]; PRNP (IntAct/BioGRID) [PMID 29791485]; PRPF8 (BioGRID) [PMID 28515276]; PSMA4 (BioGRID) [PMID 35831314]; PSMB1 (BioGRID) [PMID 35831314]; PSMB5 (BioGRID) [PMID 35831314]; PSME1 (BioGRID) [PMID 22939629]; PTEN (BioGRID) [PMID 31685992]; PTMS (BioGRID) [PMID 24981860]; PTP4A2 (BioGRID) [PMID 27432908]; QARS1 (BioGRID) [PMID 35831314]; RAB1A (BioGRID) [PMID 35831314]; RAB7A (BioGRID) [PMID 31536960]; RAF1 (BioGRID) [PMID 36244648]; RARS1 (BioGRID) [PMID 35831314].
PRDX3 interacts with RBM39 (BioGRID) [PMID 28302793]; RECQL4 (BioGRID) [PMID 29229926]; RHOG (BioGRID) [PMID 31871319]; RIPK4 (IntAct/BioGRID) [PMID 26972000]; RNASET2 (BioGRID) [PMID 22939629]; RPL11 (BioGRID) [PMID 35073964]; RPS6KC1 (BIND/BioGRID) [PMID 15750338, 21988832]; RPUSD3 (BioGRID) [PMID 32877691]; RPUSD4 (BioGRID) [PMID 32877691]; SCCPDH (BioGRID) [PMID 31536960]; SDHA (IntAct/BioGRID) [PMID 29128334]; SF3B2 (BioGRID) [PMID 35831314]; SFXN1 (BioGRID) [PMID 31536960]; SIRT1 (BioGRID) [PMID 32763411]; SIRT4 (IntAct) [PMID 25525879]; SLC25A3 (BioGRID) [PMID 31536960]; SLC25A4 (BioGRID) [PMID 31536960]; SMC6 (IntAct/BioGRID) [PMID 26496610]; SMU1 (BioGRID) [PMID 37689310]; SNCA (IntAct/BioGRID) [PMID 26496610]; SNRPA (BioGRID) [PMID 35831314]; SOAT1 (IntAct/BioGRID) [PMID 29128334]; SPATA7 (BioGRID) [PMID 31536960]; SPEN (BioGRID) [PMID 22939629]; SSB (BioGRID) [PMID 35831314].
PRDX3 interacts with STARD8 (BioGRID) [PMID 32203420]; STMN1 (BioGRID) [PMID 24981860]; SUMO2 (BioGRID) [PMID 24981860]; TBRG4 (BioGRID) [PMID 32877691]; TERF2 (BioGRID) [PMID 20811636]; TFCP2 (BioGRID) [PMID 31501420]; TGOLN2 (BioGRID) [PMID 35696571]; TIFAB (IntAct) [PMID 32101751]; TIPRL (BioGRID) [PMID 35831314]; TNFRSF1A (IntAct/BioGRID) [PMID 21988832]; TNIP2 (BioGRID) [PMID 27609421]; TPR (BioGRID) [PMID 35831314]; TRIM67 (BioGRID) [PMID 36215168]; TRMT61B (IntAct/BioGRID) [PMID 29568061]; TSFM (BioGRID) [PMID 32877691]; TUFM (BioGRID) [PMID 32877691, 35831314]; TXN (BioGRID) [PMID 35831314]; UBA5 (IntAct/BioGRID) [PMID 26496610]; UBC (IntAct/BioGRID) [PMID 26496610, 27182664]; UBE2M (BioGRID) [PMID 28581483]; UBQLN4 (BioGRID) [PMID 22939629]; UCHL5 (BioGRID) [PMID 21800051]; UFL1 (BioGRID) [PMID 32807901]; UNC93B1 (IntAct/BioGRID) [PMID 30833792]; UNK (BioGRID) [PMID 25737280].
PRDX3 interacts with UQCRC2 (BioGRID) [PMID 31536960]; VCAM1 (IntAct/BioGRID) [PMID 19738201, 22623428]; VCP (BioGRID) [PMID 35562734]; VDAC1 (IntAct/BioGRID) [PMID 29128334, 31536960]; VWA8 (BioGRID) [PMID 32877691]; WDR76 (BioGRID) [PMID 27248496]; WWP2 (BioGRID) [PMID 31048545]; XIAP (IntAct/BioGRID) [PMID 26186194, 28514442]; YAP1 (BioGRID) [PMID 31501420]; YWHAB (BioGRID) [PMID 24981860]; ZC3H18 (BioGRID) [PMID 29298432]; ZFYVE16 (BioGRID) [PMID 34761192]; ZMYM6 (BioGRID) [PMID 33961781]; ZNF77 (IntAct/BioGRID) [PMID 32296183]; ZRANB1 (BioGRID) [PMID 35944360].